Organism: Candida albicans SC5314
Source: Gene Ontology annotations
Aspect: biological process
Evidence codes: IEA electronic annotation

Genes annotated directly (2):
- PDE2 (3',5'-cyclic-nucleotide phosphodiesterase): acts upstream of or within, IEA
- PDE1 (3',5'-cyclic-nucleotide phosphodiesterase PDE1): acts upstream of or within, IEA

GO term: negative regulation of Ras protein signal transduction
Any process that stops, prevents, or reduces the frequency, rate or extent of Ras protein signal transduction.
Identifier: GO:0046580
Synonyms: down regulation of Ras protein signal transduction; down-regulation of Ras protein signal transduction; downregulation of Ras protein signal transduction
Parent terms: is a regulation of Ras protein signal transduction; is a negative regulation of small GTPase mediated signal transduction
Regulates: negatively regulates Ras protein signal transduction
